Compounds and their targets, Probes & Drugs
Organism: Homo sapiens

SIOM: OPRD1 (biochemical pActivity 8.77); OPRK1 (biochemical pActivity 6.0); OPRM1 (biochemical pActivity 7.48)
H-Dmt-D-Arg(NO2)-Phe-Lys(Z)-NH2: OPRD1 (biochemical pActivity 8.77); OPRM1 (biochemical pActivity 9.29)
ortho-Chlorofentanyl (hydrochloride): OPRD1 (biochemical pActivity 8.79); OPRK1 (biochemical pActivity 8.79); OPRM1 (biochemical pActivity 8.79)
H-Dmt-Tic-Gly-N(Me)-Ph: OPRD1 (biochemical pActivity 8.8); OPRM1 (biochemical pActivity 8.76)
ortho-Methylfentanyl (hydrochloride): OPRD1 (biochemical pActivity 8.81); OPRK1 (biochemical pActivity 8.81); OPRM1 (biochemical pActivity 8.81)
DELTORPHIN-II: OPRD1 (biochemical pActivity 8.82); OPRM1 (biochemical pActivity 6.0); OPRK1 (biochemical pActivity 6.0)
QUADAZOCINE: OPRD1 (biochemical pActivity 8.85)
PD091905: OPRD1 (biochemical pActivity 8.85)
H-Cdp-ala-Gly-Phe-leu-OH: OPRD1 (biochemical pActivity 8.86); OPRM1 (biochemical pActivity 7.66); OPRK1 (biochemical pActivity 5.62)
PD040736: OPRD1 (biochemical pActivity 8.89); OPRK1 (biochemical pActivity 8.89); OPRM1 (biochemical pActivity 8.89)
Dmt-Pro-Emp-Phe-NH2: OPRD1 (biochemical pActivity 8.9); OPRM1 (biochemical pActivity 9.72); OPRK1 (biochemical pActivity 6.56)
H-Tyr-c[D-Cys-Gly-Phe-L-Cys]NH2: OPRD1 (biochemical pActivity 9.0); OPRM1 (biochemical pActivity 8.77); OPRK1 (biochemical pActivity 7.4)
H-Dmt-Tic-D-Asp-N(Me)-Ph: OPRD1 (biochemical pActivity 9.07); OPRM1 (biochemical pActivity 7.35)
PD091906: OPRD1 (biochemical pActivity 9.1)
Tyr-D-Met-Phe-His-Leu-Met-Asp-NH2: OPRD1 (biochemical pActivity 9.11); OPRM1 (biochemical pActivity 5.72)
Tyr-(S)-Aba-Gly-Phe-NH2: OPRD1 (biochemical pActivity 9.11); OPRM1 (biochemical pActivity 9.43)
ETORPHINE: OPRD1 (biochemical pActivity 9.14); OPRK1 (biochemical pActivity 9.14); OPRM1 (biochemical pActivity 9.14)
H-Dmt-Tic-NH-CH2-Imid: OPRD1 (biochemical pActivity 9.19); OPRM1 (biochemical pActivity 7.94)
SoRI-9409: OPRD1 (biochemical pActivity 9.2); OPRM1 (biochemical pActivity 7.29); OPRK1 (biochemical pActivity 7.7)
MCL-117: OPRD1 (biochemical pActivity 9.21; cellular pActivity 9.21)
ETONITAZENE: OPRD1 (biochemical pActivity 9.22); OPRK1 (biochemical pActivity 9.22); OPRM1 (biochemical pActivity 9.22)
ETHYLKETAZOCINE: OPRD1 (biochemical pActivity 9.22); OPRK1 (biochemical pActivity 9.22); OPRM1 (biochemical pActivity 9.22)
H-Dmt-Tic-Glu-NH-(CH2)5-NH2: OPRD1 (biochemical pActivity 9.23); OPRM1 (biochemical pActivity 6.42)
H-Dmt-Tic-Asp-N(Me)-Ph: OPRD1 (biochemical pActivity 9.24); OPRM1 (biochemical pActivity 6.44)
ICX5608872: OPRD1 (biochemical pActivity 9.31); OPRK1 (biochemical pActivity 6.38); OPRM1 (biochemical pActivity 7.24)
H-Dmt-Tic-Asp-NH-Bzl: OPRD1 (biochemical pActivity 9.4); OPRM1 (biochemical pActivity 6.51)
H-Dmt-Tic-Asp-NH-Ph: OPRD1 (biochemical pActivity 9.4); OPRM1 (biochemical pActivity 7.97)
PD181130: OPRD1 (biochemical pActivity 9.49); OPRM1 (biochemical pActivity 8.76)
H-Dmt-Tic-NH-CH2-Bta: OPRD1 (biochemical pActivity 9.6); OPRM1 (biochemical pActivity 7.93)
H-2',6'-dimethyltyrosine-Tic-Phe-Phe-OH: OPRD1 (biochemical pActivity 9.61); OPRM1 (biochemical pActivity 6.85)
H-Tyr-c[cys-Gly-Phe(p-NO2)-cys]NH2: OPRD1 (biochemical pActivity 9.63)
PD181134: OPRD1 (biochemical pActivity 9.79); OPRM1 (biochemical pActivity 8.43)
PD178197: OPRD1 (biochemical pActivity 9.8); OPRM1 (biochemical pActivity 7.0)
PD179110: OPRD1 (biochemical pActivity 9.89); OPRM1 (biochemical pActivity 6.79)
H-Dmt-Tic-NH-(R)CH(CH2-COOH)-Bid(N1-Me): OPRD1 (biochemical pActivity 9.9); OPRM1 (biochemical pActivity 7.93)
H-Dmt-Tic-NH-(S)CH(CH2-COOH)-Bid(N1-Me): OPRD1 (biochemical pActivity 9.9); OPRM1 (biochemical pActivity 8.23)
AKNADILACTAM: OPRD1 (cellular pActivity 4.77)
GRANDISINE C: OPRD1 (cellular pActivity 4.84)
ISOELAEOCARPINE: OPRD1 (cellular pActivity 4.87)
PERIPENTADENINE: OPRD1 (cellular pActivity 4.94)
